Organism: Saccharomyces cerevisiae S288C
Source: Gene Ontology annotations
Aspect: biological process
Evidence codes: IMP mutant phenotype

Genes annotated directly (3):
- YOS9 (Yos9p): involved in, IMP PMID:19124653
- MNL1 (alpha-1,2-mannosidase MNL1): involved in, IMP PMID:11254655; IMP PMID:11375935
- PNG1 (peptide-N4-(N-acetyl-beta-glucosaminyl)asparagine amidase): involved in, IMP (has input EPS1; has input SNG1) PMID:27433019

Further genes annotated to more specific terms (1):
PDI1

GO term: ubiquitin-dependent glycoprotein ERAD pathway
An ERAD pathway whereby endoplasmic reticulum (ER)-resident glycoproteins are targeted for degradation. Includes differential processing of the glycoprotein sugar chains, retrotranslocation to the cytosol and degradation by the ubiquitin-proteasome pathway. A glycoprotein is a compound in which a carbohydrate component is covalently bound to a protein component.
Identifier: GO:0097466
Synonyms: ER-associated glycoprotein degradation; glycoprotein ERAD; gpERAD
Parent terms: is a glycoprotein catabolic process; is a ERAD pathway; is a response to glycoprotein
Child terms with annotated genes: mannose trimming involved in glycoprotein ERAD pathway (2)
